Organism: Homo sapiens
Source: Enrichr library Rummagene signatures
Set type: gene sets mined from supplementary tables of open-access papers
Resource: https://rummagene.com/

Labelled down (48):
- ACADL (acyl-CoA dehydrogenase long chain)
- ACADM (acyl-CoA dehydrogenase medium chain)
- ACADS (acyl-CoA dehydrogenase short chain)
- ACO2 (aconitase 2)
- ADIPOR2 (adiponectin receptor 2)
- AKR1B1 (aldo-keto reductase family 1 member B)
- ANGPTL4 (angiopoietin like 4)
- ARPC1B (actin related protein 2/3 complex subunit 1B)
- ATP5F1A (ATP synthase F1 subunit alpha)
- CAT (catalase)
- CKMT2 (creatine kinase, mitochondrial 2)
- COX7C (cytochrome c oxidase subunit 7C)
- DCN (decorin)
- DDOST (dolichyl-diphosphooligosaccharide--protein glycosyltransferase non-catalytic subunit)
- ECH1 (enoyl-CoA hydratase 1)
- ECI2 (enoyl-CoA delta isomerase 2)
- ENO3 (enolase 3)
- EPHX1 (epoxide hydrolase 1)
- FABP3 (fatty acid binding protein 3)
- FCGR3A (Fc gamma receptor IIIa)
- FCGR3B (Fc gamma receptor IIIb)
- GADD45A (growth arrest and DNA damage inducible alpha)
- GPX4 (glutathione peroxidase 4)
- HADHA (hydroxyacyl-CoA dehydrogenase trifunctional multienzyme complex subunit alpha)
- HSP90B1 (heat shock protein 90 beta family member 1)
- HSP90B2P (heat shock protein 90 beta family member 2, pseudogene)
- LDHB (lactate dehydrogenase B)
- MAGED1 (MAGE family member D1)
- MAPK12 (mitogen-activated protein kinase 12)
- MCEE (methylmalonyl-CoA epimerase)
- MYH7 (myosin heavy chain 7)
- NME1-NME2 (NME1-NME2 readthrough)
- NME2 (NME/NM23 nucleoside diphosphate kinase 2)
- NME2P1 (NME2 pseudogene 1)
- PLA2G7 (phospholipase A2 group VII)
- PLN (phospholamban)
- PPP1CB (protein phosphatase 1 catalytic subunit beta)
- PSME2 (proteasome activator subunit 2)
- RPL14 (ribosomal protein L14)
- RPS20 (ribosomal protein S20)
- RPS29 (ribosomal protein S29)
- RPSA (ribosomal protein SA)
- RPSA2 (ribosomal protein SA 2)
- RYR1 (ryanodine receptor 1)
- SUCLG1 (succinate-CoA ligase GDP/ADP-forming subunit alpha)
- TPM2 (tropomyosin 2)
- TPM3 (tropomyosin 3)
- UGP2 (UDP-glucose pyrophosphorylase 2)

Gene set: PMC3102668-pone.0019774.s021.xls-LT8 Vs LT7-down Regulation-Pig Gene Symbol
Study: PMC3102668
